microRNA set: sleep (GO:0030431)
Species: Rattus norvegicus
Database: miEAA, GO Annotations indirect mature

microRNAs (4):
- rno-miR-132-3p
- rno-miR-146a-5p
- rno-miR-139-5p
- rno-miR-128-3p
